GLRA2 (Homo sapiens): relations recorded in MSigDB transcription factor motif sets

GLRA2 has its expression controlled by AR; CEBPA; CEBPD; DBP; DDIT3; FOXO4; HNF1A; LEF1; MECOM; NR3C1; POU3F2; SP1; SREBF1; STAT5A; STAT5B; XBP1; ZNF384.